# DRGX (dorsal root ganglia homeobox)

Organism: Homo sapiens
Source: ChEA3 tissue library, skin
Content: genes co-expressed with the factor in samples of this tissue

Co-expressed genes (300):
MTCO3P43 BHLHE22 IL22RA2 CDC50CP HLF AC016831.3 HOXB1 WNT16 OR6D1P BCL9P1 ZACNP1 SMR3A AC006335.10 OR13C4 OR4C3 OR52N5 C3P1 RP11-33E15.1 MTCO1P9 RP11-505K1.1 HSF5 RP11-118G23.4 DPRXP6 BMP6P1 RP11-1360M22.2
RP11-1E11.2 RP11-702M1.2 MTCO3P46 TEX13A RP5-859I17.2 RP11-149P14.1 RP11-445P19.2 OTUD7A GOLGA6L17P RP11-101E19.7 RP11-113D19.9 RP11-439K3.4 TSPY2 SNX19P1 RP11-1003J3.1 OR5B17 RP13-619I2.2 CYP2A7P1 AC114783.1 RP11-726G23.6 ACE3P MTND3P8 MTCO3P18 MTND4LP21 HLA-DPA2
NEXMIF ZKSCAN7P1 FAM166AP6 AC106883.1 MTND1P18 MTCO3P5 MTATP6P4 RP11-386I14.2 MTND5P30 MTND1P33 RP11-568A7.1 AP001506.1 P2RY14 HIPK1 TMPRSS6 RP13-210D15.1 VDAC1P13 RP11-48O20.5 PHYHIPL MTND3P9 RP11-1217F2.18 KRT18P39 AC003958.6 ZPR1 RPS15AP34
HPGDS RP11-74M13.3 AC005351.1 RP11-726G23.12 NMNAT3 CCDC152 MTND2P7 CXorf65 SEZ6L PABPC1P5 MTCO3P7 GATM RP11-64D22.1 AC079395.1 MTND2P39 CHRND MTCO3P38 RTN1 ELAVL4 BPIFB6 PARD6B PSG2 RP11-95P9.1 MTND4P27 NPTN
TMPOP1 OR7E28P ZNF302 IGKV1OR2-118 OR2L1P CD7 ACTG1P22 ZNF711 OR1C1 VN1R38P GPR61 CAPZA3 DLG2 AC009286.1 RNF133 PPP4R3A CLEC5A RP11-351O2.2 CTD-2272G21.1 OR2T34 LRIT2 YPEL2 AC008074.5 GAPT RHAG
LYZL1 DAO CD1E ADGRF2P GCH1 NHLH1 N4BP2L1 AUTS2 LIN28AP2 AADACL2 BCL11B AXIN2 MTCYBP23 ID4 DACH1 REEP1 MRFAP1L1 CDX4 TUSC1 AC013286.1 KIF4CP CTD-2290C23.1 CH507-9B2.9 ITM2B CHIAP1
CD1A OR2M3 HEPACAM2 PDCD4 MAN1A2P1 SINHCAFP3 RP11-569G9.7 TET3 CLINT1 AC087163.2 MTCO1P31 SPMAP2L PHB1P15 OTOP1 SLITRK2 UNC5CL MAFB TRA2A NAP1L2 P2RY1 TSPAN13 OR6C2 ZNF273 NAB1 RP5-875O13.7
H3-3A CCER2 GATA3 RUFY4 PCDHB4 CNR1 RP4-669B10.6 NEBL KDM2B TDRD10 TRAJ41 FGF23 ATP2B3 XCR1 SLC6A3 CUL4A USH2A PCMTD1 ZBTB18 SIAH1 GTF2IP1 ARGLU1 RAB14 ATOH1 CNTN2
KLF5 OTUD1 RP11-787P24.4 LCE5A GPBP1L1 RP11-35D5.4 KPLCE PCDHB10 SLC49A4 CLEC2A RNF149 MPP7 ANGPTL5 DLGAP2 FCER2 RAB1A SRSF2 IL2 KL KLK1 ZDHHC23 CD9 FBXW7 CLDN8 TAF4
UBE2E2 EGR3 GLCCI1 MAF ETF1P1 PGRMC2 BTBD9 MMD EGLN1 RP1-281H8.3 PCDHB14 KNOP1P2 SUCNR1 RPS29P24 MTND5P29 ERICH4 ZRANB2 RP11-728L1.1 MAP4K5 CTD-2012B7.1 MSX1 NHLH2 PRRC1 RBFOX1 PSMA8
RP11-1059L18.1 MYRFL DCST1 MST1L ENDOU PCDH9 DYNC1LI2 WIF1 GOLGA8CP TMEM9B NPY1R PLEKHF2 INSM1 TPRG1 LRRC1 NMU RMND5A KLRA1P SHTN1 C1QL2 USP6 GABRD TOB2 FABP5P5 RNF11
MARK2P13 KIAA0319 ETV3 VPS36 TAC3 GIPC2 OR7E26P MYO6 SLC15A1 MBTD1 CPE FCER1A RP11-338I24.1 CYP26B1 BCL6 KCNH7 PPP1R2 BMP7 PTPRO AC025335.1 GRHL2 RPL7P2 CCL27 ETV7 OR7E7P
